# FOXN4 (forkhead box N4)

Organism: Homo sapiens
Source: ChEA3 tissue library, urinary
Content: genes co-expressed with the factor in samples of this tissue

Co-expressed genes (300):
SNAP91, RP1-127L4.10, PPY2P, PRELID3BP1, CLDN18, AP1B1P1, PHGR1, NCAPD2P1, PSD2, STPG1, RP11-548K12.13, RP11-1030E3.2, RP11-710E1.1, PSCA, ABCD3, SIGLEC28P, PLA2G4E, RLN1, IGHVII-78-1, TAC3, TRBV6-9, MAGEC1, INA, NEUROG3, RP11-630D6.1,
ADAM11, ZNHIT6, MAGEA9, OR10H5, PELP1, ADIRF, SCD, RBM10, CASKIN1, RALBP1, CTD-2008P7.6, CHTF18, CERS1, CRH, CBX2, MAZ, KIF22, PRR14, PAGR1, SETD1A, CFAP119, SHISA8, KIF7, RADIL, CXXC1,
REEP2, DVL2, CDT1, DHX30, PRR22, EMILIN3, DPF1, SRRT, ZNF768, HSD17B11, XRCC3, IGHV3-79, NKX2-5, TEDC2, MCM7, RCC2, SULT4A1, GMNN, ALDH5A1, POLD1, UTF1, TROAP, PHF21B, DLX4, KRT18P55,
CTB-50L17.10, HOXC11, TRIM28, CSNK1E, ZNF48, CEP131, RNF40, CHAF1A, SP9, ILF3, IGHV3-33-2, FOXB1, KHSRP, CXCL11, UBE2O, EDC3, FBXL19, SLC38A4, DMRT3, BRSK1, GBX1, KCNC1, UNK, LBX1, SPSB4,
SYTL5, SAMD11, NPAS1, TSEN54, ANKRD13B, DLX2, FRRS1, DPYSL5, SENP3, SLC29A2, MEN1, MTA1, C2CD4C, MKS1, DGAT2, POLE, ABCC8, FBRS, CDC25A, FOXRED2, PPP2R3B, EN2, TMEM121, E2F1, FRAT2,
MED24, HOXB9, KCNB2, FZD9, BAHCC1, ADGRL1, TELO2, MCCC1, C1orf35, AGGF1P4, HRH3, TCOF1, SNRPA, ARHGAP39, GTF3C1, RAD54L, CDX2, SOX8, H1-10, SNCG, IGF2BP1, TCF3, ADCY1, BRSK2, MDC1,
B4GALT6, RP11-261B23.1, ISL2, HIC2, CENPV, TIGD3, SARS2, ZNF689, PKMYT1, IGHMBP2, RAC3, TIMELESS, SLAIN1, VAX2, DBNDD1, GATA4, TIMM44, KDM5C, ZNF282, AXIN1, ARHGAP33, NME4, TONSL, JPH3, BCOR,
TBC1D3, MYO1H, ATXN2L, STRN4, GPT2, RECQL4, NAT14, DHFR, WASF5P, DDX56, BLM, DIRAS1, ACSL5, RANBP3, TRIM11, PRSS30P, APBA2, PRCC, WNK2, SMARCA4, IRF2BP1, FOXC1, CHST8, GOLGA2P7, ESPL1,
UBA1, KRI1, MCM2, PDXP, CDC45, MBD1, NKX3-2, FANCA, SPINDOC, NT5C3B, HMGCS2, PTOV1, ADAMTS13, SIX1, ALKAL1, PPP5C, ADAT3, HCFC1, C19orf81, HOXC4, HROB, HMX1, POLA2, AKAP8L, NT5DC2,
ZNF212, MCM3, TMEM240, EXOSC10, GTPBP3, GNAZ, UTS2R, DXO, CLASRP, HNRNPL, TEDC1, U2AF2, ARRB2, NONO, MAPK8IP2, PKN3, MBD3, COL2A1, THOP1, NOC2L, SCNN1D, HOXD11, AMOT, CCDC74B, POMGNT2,
FGD1, MACROH2A2, VARS2, WRAP73, RPRML, MLST8, SOX12, BCORL1, SLC9A2, GTF3C5, SMARCB1, EIF3G, KLHDC3, CDK2, LRFN1, FBF1, PARP1, MAP2K7, IGDCC3, RP11-480G7.3, LLGL1, H2AX, SLC25A14, ACSM6, GPSM1,
FAM171A2, LMTK1, DOT1L, TRAP1, OR2B6, INTS14, FBRSL1, OTUD5, TEKT3, TJAP1, TICRR, CSNK1G2, PRPF8, EPHA8, KIF1A, ZNF503, THOC6, RHBDD3, ANKS6, DUS1L, ENTREP3, USP11, MAMSTR, CDC7, TBC1D10B
